# MGA (MAX dimerization protein MGA)

Organism: Homo sapiens
Source: ChEA3 tissue library, hematopoietic
Content: genes co-expressed with the factor in samples of this tissue

Co-expressed genes (300):
MYCLP2, IGLVIV-64, SRSF1P1, FABP9, CTD-3088G3.4, RP11-115N12.1, AC005262.4, RPL9P29, RNF169, RP4-814D15.1, RP11-79D8.2, PUDPP3, OSBPL9P1, FXNP1, ALG1L9P, RP11-696L21.2, PTP4A2P2, FGF12, SYS1, MTCO3P38, RP11-582E3.5, ZFP1, TRIM33, PGAM2, RPE,
RP3-508D13.1, PLA2G2F, TOPBP1, RP11-345I18.4, RP11-119H12.1, RP11-119F19.4, RPA2P2, OR4C2P, OBI1, RP13-650G11.1, GOLGA6L3P, TRIM74, IQCH, CASTOR3P, FAM13C, RP11-157L3.9, VASH2, EDNRB, OR4H6P, LRP11, RP11-63K6.4, UPF2, BNIP3P25, TMEM252, FAM86JP,
PCMTD1P2, C7orf57, CTC-338M12.13, EBF3, HNRNPDP2, SNRPGP13, AC010518.2, SLC24A1, AC007228.8, RPS15AP12, ZMYM2, SCYL2, RP11-479I16.2, AKR1B1P4, TPR, RPL12P49, CYCSP25, ZNF826P, KIF3C, ZNF804A, RDX, AC083939.1, CTAGE8, NDUFA5P4, TGS1,
HPSE, RP11-348M3.6, GPX2, RP11-305O4.2, SLC71A2, RP11-244E17.1, ERMARD, MAB21L3, RP11-266K4.1, DCAF13P3, RFX7, CEP290, AC090804.1, ADGRA3, CCND2, CDK6, CYBRD1, RPL21P108, MAML3, CIMAP1C, NVL, GPS2P2, GLB1L, TBL1XR1, RPL7AP26,
RP3-347M6.1, SNRPCP4, SIM2, RP11-440K22.1, CTNND1, RP11-181D18.4, TAT, KIF3B, SNX24, PCM1, VPS35P1, ZMYM4, GRAMD2A, LRRC28, OR7A10, STAG3, YBX2, SLFNL1, VN1R64P, ZNF738, RPL14P1, MTR, CNTNAP5, TBC1D28, RHCG,
MTRNR2L6, ACO1, RFTN2, GAPVD1, CTD-3107M8.1, PMS2P5, RP11-407A16.8, RP5-961K14.2, TMPRSS13, DEK, MTND1P26, ZNF345, TLE4, KDM5B, PNISR, BDP1, BCL11A, PNN, MTRNR2L8, CTD-2649C14.1, SUPT7L, PLRG1, HNRNPA1P73, PIGV, MTRNR2L12,
CTC-479C5.11, PDCD4, COX7A1, RPL10AP1, CFAP65, HNRNPA1L3, PUF60, HSPB1P1, RBM25, EML1, PCBP2P1, GPC2, RP1-190J20.2, SMIM11P1, AC090283.3, RP11-124L9.1, CCDC30, API5, RP11-524C21.1, PRELID3A, DNAH14, RP11-278J20.2, TTR, AL136097.1, CEP83,
POU2F1, NIPBL, GALNT9, TIAL1, IFIT1P1, MTRNR2L1, MEIS3, MAP1LC3BP1, OSBPL2, HERC5, NPHP1, AFF3, RP11-759F5.1, ALG1L2, GNAI1, SLC26A2, ZCCHC7, PGBD4P4, RPS2P2, ASTN2, GTF2F2, AC005086.1, TBC1D32, PPIAP31, SLC25A13,
RP11-213G2.5, GTF2I, LYRM7, ARHGEF9, LRRC37A9P, AC093642.5, TOP1P1, ABCB5, RSPH4A, ZG16, RP11-452D2.2, GSTA8P, FLG2, SMIM45, NRG4, TSBP1, TUFT1, LRIG2, PROM2, PABPC1P11, AC019050.1, NSRP1, SPATS2, DPF1, GAB1,
PMS2, RP3-466I7.1, RPL15P18, CTD-2323K18.2, NOP58, CCDC112, ISLR2, AC144530.1, DCAF13P1, U2SURP, GLB1L3, PDCD5P1, HCG4P7, THEM7P, CCDC142, FER1L5, RP11-597D13.7, HMHB1, MTRNR2L10, CEP76, CTD-2138O14.1, BEST3, RPS3AP32, ST6GAL2, SPAG16,
FCF1P8, RP11-1029F8.1, OR5G1P, MTND4LP3, HEATR4, RP11-683L23.6, TARBP1, AP000769.1, HS3ST1, SUCO, RGS9, ELOCP15, ELOCP8, PSMD10P2, UQCRFS1P3, DHX36, RP11-146F11.4, PRRC2C, CFAP263, CFAP97, RP11-64C12.9, ATRX, EIF1P5, AC004980.10, MAGEA10,
KPNA5, RP11-24B13.2, RP11-593F5.1, RPL23AP2, COX5BP7, TPO, RP11-290O12.1, AL645922.1, CR753845.1, SMN2, CXorf49, CXorf49B, LARP4, CST2P1, ARHGEF4, PPIAP23, RP11-955H22.2, RP11-213N20.1, GALK2, DCAF4, CA5A, SAV1, CDH1, ATP8A1, MUC1
